Organism: Mus musculus
Source: RegNetwork

Targets (2):
- Cdk9 (cyclin dependent kinase 9)
- Pou5f1 (POU domain, class 5, transcription factor 1)

Regulator: Tcof1 (treacle ribosome biogenesis factor 1)
